Phenotype: Adrenal insufficiency
Species: Homo sapiens
Database: Human Phenotype Ontology gene annotations
Description: Insufficient production of steroid hormones (primarily cortisol) by the adrenal glands.
Identifier: HP:0000846
Synonyms: Hypoadrenalism
Parent terms: is a Abnormality of adrenal physiology
Child terms with annotated genes: Primary adrenal insufficiency (22); Central adrenal insufficiency (18)

Genes with this phenotype in their diseases (55):
- AAAS (aladin WD repeat nucleoporin): Triple A syndrome (ORPHA:869, very frequent); triple-A syndrome (OMIM:231550, 15/17)
- MRPS25 (mitochondrial ribosomal protein S25): combined oxidative phosphorylation deficiency 50 (OMIM:619025, 1/1)
- NPAP1 (nuclear pore associated protein 1): Prader-Willi syndrome (OMIM:176270, 1/82)
- SAMD9 (sterile alpha motif domain containing 9): MIRAGE syndrome (OMIM:617053, 11/11)
- FBXO22 (F-box protein 22): Tayoun-Maawali syndrome (OMIM:621184, 1/14)
- HERC2 (HECT and RLD domain containing E3 ubiquitin protein ligase 2): Prader-Willi syndrome (OMIM:176270, 1/82)
- HBB (hemoglobin subunit beta): Beta-thalassemia major (ORPHA:231214, very rare); Beta-thalassemia intermedia (ORPHA:231222, very rare); Unstable beta globin chain variant disease (ORPHA:231226, very rare)
- MRAP (melanocortin 2 receptor accessory protein): Familial glucocorticoid deficiency (ORPHA:361, obligate)
- ZFPM2 (zinc finger protein, FOG family member 2): 46,XY partial gonadal dysgenesis (ORPHA:251510, occasional)
- HSD3B2 (hydroxy-delta-5-steroid dehydrogenase, 3 beta- and steroid delta-isomerase 2): congenital adrenal hyperplasia due to 3-beta-hydroxysteroid dehydrogenase deficiency (OMIM:201810, 1/4)
- PWRN1 (Prader-Willi region non-protein coding RNA 1): Prader-Willi syndrome (OMIM:176270, 1/82)
- MKRN3-AS1 (MKRN3 antisense RNA 1): Prader-Willi syndrome (OMIM:176270, 1/82)
- BCOR (BCL6 corepressor): microphthalmia, syndromic 2 (OMIM:300166, occasional)
- NFS1 (NFS1 cysteine desulfurase): combined oxidative phosphorylation deficiency 52 (OMIM:619386, 1/3)
- NR0B1 (nuclear receptor subfamily 0 group B member 1): X-linked adrenal hypoplasia congenita (OMIM:300200); 46,XY partial gonadal dysgenesis (ORPHA:251510, occasional)
- ABCD1 (ATP binding cassette subfamily D member 1): Adrenomyeloneuropathy (ORPHA:139399, occasional)
- KDM6B (lysine demethylase 6B): neurodevelopmental disorder with coarse facies and mild distal skeletal abnormalities (OMIM:618505, 1/1)
- CYP11A1 (cytochrome P450 family 11 subfamily A member 1): Congenital adrenal insufficiency with 46, XY sex reversal OR 46,XY disorder of sex development-adrenal insufficiency due to CYP11A1 deficiency (OMIM:613743)
- SNORD116-1 (small nucleolar RNA, C/D box 116-1): Prader-Willi syndrome (OMIM:176270, 1/82)
- STAR (steroidogenic acute regulatory protein): Familial glucocorticoid deficiency (ORPHA:361, obligate)
- MAGEL2 (MAGE family member L2): Prader-Willi syndrome (OMIM:176270, 1/82)
- GMPPA (GDP-mannose pyrophosphorylase A): Triple A syndrome (ORPHA:869, very frequent)
- TXNRD2 (thioredoxin reductase 2): Familial glucocorticoid deficiency (ORPHA:361, obligate)
- GATA4 (GATA binding protein 4): 46,XY partial gonadal dysgenesis (ORPHA:251510, occasional)
- MAP3K1 (mitogen-activated protein kinase kinase kinase 1): 46,XY partial gonadal dysgenesis (ORPHA:251510, occasional)
- WT1 (WT1 transcription factor): 46,XY partial gonadal dysgenesis (ORPHA:251510, occasional)
- AIP (AHR interacting HSP90 co-chaperone): Acromegaly (ORPHA:963, occasional)
- WWOX (WW domain containing oxidoreductase): 46,XY partial gonadal dysgenesis (ORPHA:251510, occasional)
- SRY (sex determining region Y): 46,XY partial gonadal dysgenesis (ORPHA:251510, occasional)
- SNHG14 (small nucleolar RNA host gene 14): Prader-Willi syndrome (OMIM:176270, 1/82)
- MCM4 (minichromosome maintenance complex component 4): primary immunodeficiency with natural-killer cell deficiency and adrenal insufficiency (OMIM:609981, 6/6)
- LIPA (lipase A, lysosomal acid type): Wolman disease (ORPHA:75233, occasional); lysosomal acid lipase deficiency (OMIM:278000, 1/1)
- POMC (proopiomelanocortin): obesity due to pro-opiomelanocortin deficiency (OMIM:609734)
- STEAP3 (STEAP3 metalloreductase): Severe congenital hypochromic anemia with ringed sideroblasts (ORPHA:300298, occasional)
- PWAR1 (Prader Willi/Angelman region RNA 1): Prader-Willi syndrome (OMIM:176270, 1/82)
- NNT (nicotinamide nucleotide transhydrogenase): Familial glucocorticoid deficiency (ORPHA:361, obligate)
- LHX4 (LIM homeobox 4): short stature-pituitary and cerebellar defects-small sella turcica syndrome (OMIM:262700)
- AIRE (autoimmune regulator): autoimmune polyendocrine syndrome type 1 (OMIM:240300, 49/68)
- MC2R (melanocortin 2 receptor): Familial glucocorticoid deficiency (ORPHA:361, obligate)
- PEX6 (peroxisomal biogenesis factor 6): peroxisome biogenesis disorder 4B (OMIM:614863)
- DHX37 (DEAH-box helicase 37): 46,XY partial gonadal dysgenesis (ORPHA:251510, occasional)
- SNORD115-1 (small nucleolar RNA, C/D box 115-1): Prader-Willi syndrome (OMIM:176270, 1/82)
- GK (glycerol kinase): inborn glycerol kinase deficiency (OMIM:307030, 20/20)
- SAA1 (serum amyloid A1): AA amyloidosis (ORPHA:85445, very rare)
- PROP1 (PROP paired-like homeobox 1): pituitary hormone deficiency, combined, 2 (OMIM:262600)
- NDUFAF5 (NADH:ubiquinone oxidoreductase complex assembly factor 5): mitochondrial complex I deficiency, nuclear type 16 (OMIM:618238, 1/1)
- NR5A1 (nuclear receptor subfamily 5 group A member 1): 46,XY partial gonadal dysgenesis (ORPHA:251510, occasional)
- VAMP7 (vesicle associated membrane protein 7): 46,XY partial gonadal dysgenesis (ORPHA:251510, occasional)
- GPR101 (G protein-coupled receptor 101): Acromegaly (ORPHA:963, occasional)
- PEX5 (peroxisomal biogenesis factor 5): peroxisome biogenesis disorder 2B (OMIM:202370)
- TRAPPC11 (trafficking protein particle complex subunit 11): Triple A syndrome (ORPHA:869, very frequent)
- SGPL1 (sphingosine-1-phosphate lyase 1): nephrotic syndrome 14 (OMIM:617575)
- POR (cytochrome p450 oxidoreductase): Antley-Bixler syndrome with genital anomalies and disordered steroidogenesis (OMIM:201750, 1/3)
- SOX9 (SRY-box transcription factor 9): 46,XY partial gonadal dysgenesis (ORPHA:251510, occasional)
- MKRN3 (makorin ring finger protein 3): Prader-Willi syndrome (OMIM:176270, 1/82)

Genes in whose patients this phenotype was looked for and not seen (2):
- GMPPA : alacrima, achalasia, and impaired intellectual development syndrome (OMIM:615510, 0/13)
- RNU6ATAC (RNA, U6atac small nuclear): Mendez-Johnson immunoneurologic syndrome (OMIM:621585, 0/1)

Further genes annotated to more specific terms (29):
PEX26, OCA2, HSD17B4, PEX1, TBCK, SNRPN, TBX19, BRAF, CDH23, RBM28, CYP17A1, PCSK1, PEX12, MEN1, NFKB2, PEX10, PEX14, TCTN3, CTNNB1, PEX2, MRPS7, NDN, PEX13, PEX19, PEX3,
PEX16, GLI3, IARS2, PEX11B
